Arachidonate production from DAG
Rattus norvegicus, Reactome, Enrichment Map gene sets

Identifier: R-RNO-426048.1
Note: members projected from human orthologs

Genes (5):
- Abhd12 (abhydrolase domain containing 12, lysophospholipase)
- Abhd6 (abhydrolase domain containing 6, acylglycerol lipase)
- Dagla (diacylglycerol lipase, alpha)
- Daglb (diacylglycerol lipase, beta)
- Mgll (monoglyceride lipase)
